Organism: Homo sapiens
Source: ChEA3 tissue library, osteoblast
Content: genes co-expressed with the factor in samples of this tissue

Co-expressed genes (300):
HOXA5, HOXA6, CCN5, HOXA3, ADAMTS16, BNIP3L, GPER1, EGLN1, ALKBH5, HOXA4, MXI1, IPMK, NRXN2, SRGAP1, HK2, PDK1, FRMPD4, KDM4C, TIMP3, F8, POFUT4, DDIT4, RP11-491H9.4, CCL28, HOXC5,
HOXC6, SLC2A5, HOXC10, CDON, PPP1R3G, HOXD8, RP11-474D14.2, HOXC4, FAM13A, OSBPL3, AC005189.6, GBE1, ASCL2, SLC2A3, ZBTB8OSP1, RP11-1G11.2, BNIP3, GPR146, ZNF395, STAC, FST, PLOD2, DOK1, DLX3, TENT5A,
ALK, SYT7, IGFBP3, GPC5, PRG4, KDM3A, PPP1R3B, GFRA1, AGPAT4, SKAP2, KCNA7, SFRP4, ISLR2, RBPJ, CFAP96, CTD-2194F4.2, B3GNT4, DEPP1, PPFIA4, HMOX1, LXN, ANKRD37, CHMP1B2P, HSD3B7, SLC16A1,
MTND1P34, ESYT3, ZC3H6, ADGRL4, RP11-697H9.5, KCNC4, SLC38A5, CA12, ABCA13, VWA1, GYS1, P4HA1, HTR6, SRD5A3, RAB40A, CFI, ERO1A, UBL3, VKORC1, HOXD3, SEMA3C, SLC2A13, SPAG4, ANPEP, ESR2,
RASA2, S100B, DHRS9, TEK, PCOLCE2, PFKFB4, NDRG1, ATP5PBP1, CAMKK1, RP11-432I13.6, PPP1R3E, FGFR1, IFNE, STK4, IL13RA2, DLK1, HOXA9, ALG1L2, VEGFA, DLX4, NMNAT2, KCTD11, CCDC68, SLC5A3, KRT18P56,
CDK19, PTPN22, ENO2, ADPRHL1, LBP, MMP19, CREG2, PTER, SLC6A4, ISLR, PLAT, SLC41A2, JADE1, MORF4L1P7, RP11-274J7.3, HILPDA, LGALS8, RP1-229K20.5, TCP11L1, LNX1, TREM1, CA9, OFD1P5Y, NTS, RP11-834C11.12,
PFKFB3, ACOT11, ATP1A3, WFIKKN1, RPEP1, STK35, RP11-441M10.1, ISM2, SLAMF9, PTPRH, NDNF, CASP8, CCNG2, CDA, COMP, CTB-60B18.17, SPINT4, KISS1R, RP11-155G14.5, C2orf72, AC139103.1, DIO3, FGL2, ATG9B, RPL17P50,
NTF4, ZNF292, KRT33B, CH17-13I23.2, APH1B, LCE3D, LHB, FIBCD1, ZP1, IGSF9B, GOLM1, FGF2, TCAF2, RET, F3, IGLON5, LMO4, EIF4EP4, CMYA5, GPI, ABCA7, BHLHE40, SYN3, SLC16A4, CTB-60B18.6,
CHST11, COXFA4L2, NECAP1P2, CASKIN1, DET1, RPL35P6, HERC4, ZBTB38, GFRA2, ADRA2B, CYCSP2, LOXL3, CTB-60B18.15, NIM1K, CNOT8, CBLB, BLTP3B, RNF185, HOXC9, ICAM2, MNMIP1, ELL2, TRPS1, HOXA2, FAM43B,
RP11-304F15.5, BTG1, SPOCK1, PFKL, AKR7A2P1, GPAM, ALOX15B, OR1J4, ZNF654, IL33, PRKY, CTB-60B18.22, ALDOC, UBA6, LINC03040, CGB3, CRLF1, DNASE1L3, LNPK, IKZF2, MMP10, EEF1AKMT3, ASPH, ABCB6, TESPA1,
PPP1R14C, HLA-J, SMIM21, ESR1, RPL7P49, PAICSP6, ZPLD1, CRACR2B, PLA2G2A, MFHAS1, LLPHP1, RP11-686N4.1, TSPY2, TRAM2, RP11-61L23.2, PNMA2, RP11-201O14.2, AC008694.3, PMS2CL, LRP2BP, ZDBF2, FBLN7, STMN2, RP11-762B21.5, MTND2P19,
MUC13, FBXL2, AC093642.5, TPBGL, EEF1A2, NBL1, MCF2L, SDAD1P4, RIMKLA, MGAT5, CTAGE6, NPTX1, LRRC10B, COL22A1, C14orf132, APLN, TCAF2P1, DPYSL2, EFNA3, SYNPO, WDFY2, ADSS1, CFAP20DC, LOX, ADTRP

Transcription factor: TBX15 (T-box transcription factor 15)
